16-18 days post-L4 adult hermaphrodite Ce
Caenorhabditis elegans, WormBase development annotations

At 20 Centigrade: 16-18 days after L4-adult molt. 18-21 days after first cleavage.

Identifier: WBls:0000111
Parent terms: is a occurrent; is a C. elegans life stage occurring during adulthood; part of adult hermaphrodite Ce

Genes expressed at this stage (2):
- mir-83 (ncRNA): WBPaper00055950
- unc-104 (Kinesin-like protein unc-104): WBPaper00049242
